Organism: Saccharomyces cerevisiae S288C
Source: Alliance of Genome Resources disease annotations
Evidence codes: IEA electronic annotation; IMP mutant phenotype; ISS sequence or structural similarity

Associated genes (2):
- GPI16 (GPI-anchor transamidase subunit GPI16): implicated via orthology, IEA based on PIGT (Hsa)
- SPT14 (phosphatidylinositol N-acetylglucosaminyltransferase SPT14): implicated via orthology, IEA based on PIGA (Hsa) | implicated, IMP PMID:7737116; ISS based on PIGA (Hsa) PMID:7737116

Disease: paroxysmal nocturnal hemoglobinuria
An acquired hemolytic anemia that is characterized by abdominal pain, hematuria, esophageal dysmotility and thrombosis, has material basis in defect in the cell membrane glycosyl phosphatidylinositols that protect red blood cells from the innate complement immune system.
Identifier: DOID:0060284
Synonyms: cold paroxysmal hemoglobinuria; Marchiafava Micheli Syndrome; paroxysmal hemoglobinuria
Parent terms: is a myelodysplastic syndrome; is a hemoglobinuria
